# craniosynostosis-facial dysmorphism-chiari-1 malformation-developmental and language delay syndrome

Organism: Homo sapiens
Source: GenCC gene-disease validity submissions

Genes (1):
- ERF (ETS2 repressor factor): supportive (autosomal dominant, Orphanet) PMID:36209295

Identifier: MONDO:0957473
